Disease: alcohol-related neurodevelopmental disorder
Species: Mus musculus
Database: Alliance of Genome Resources disease annotations
Description: A fetal alcohol spectrum disorder that results in central nervous system dysfunction and behavioral and/or cognitive deficits due to prenatal alcohol exposure.
Identifier: DOID:0050667
Synonyms: ARND; static encephalopathy
Parent terms: is a fetal alcohol spectrum disorder
Evidence codes: IEA electronic annotation

Associated genes (5):
- Tmcc2 (transmembrane and coiled-coil domains 2): implicated via orthology, IEA based on Dmtn (Dme)
- Slc13a5 (solute carrier family 13 (sodium-dependent citrate transporter), member 5): implicated via orthology, IEA based on Indy (Dme)
- Tmcc3 (transmembrane and coiled coil domains 3): implicated via orthology, IEA based on Dmtn (Dme)
- Slc13a2 (solute carrier family 13 (sodium-dependent dicarboxylate transporter), member 2): implicated via orthology, IEA based on Indy (Dme)
- Tmcc1 (transmembrane and coiled coil domains 1): implicated via orthology, IEA based on Dmtn (Dme)
